primary autosomal recessive microcephaly 16
Caenorhabditis elegans, Alliance of Genome Resources disease annotations

A primary autosomal recessive microcephaly that has material basis in homozygous or compound heterozygous mutation in the ANKLE2 gene on chromosome 12q24.

Identifier: DOID:0070289
Synonyms: ANKLE2-RELATED CONDITION; MCPH16
Parent terms: is a autosomal recessive primary microcephaly
Evidence codes: IEA electronic annotation

Associated genes (1):
- lem-4 (Ankyrin repeat and LEM domain-containing protein 2 homolog): implicated via orthology, IEA based on ANKLE2 (Hsa), Ankle2 (Dme), ankle2 (Dre)
